Organism: Sus scrofa
Source: Gene Ontology annotations
Aspect: biological process
Evidence codes: IEA electronic annotation

Genes annotated directly (1):
- EPM2A (EPM2A glucan phosphatase, laforin): involved in, IEA

Further genes annotated to more specific terms (4):
ERRFI1 AIDA PPIA PRKAR2A

GO term: negative regulation of phosphate metabolic process
Any process that stops, prevents, or reduces the frequency, rate or extent of the chemical reactions and pathways involving phosphates.
Identifier: GO:0045936
Synonyms: down regulation of phosphate metabolic process; down-regulation of phosphate metabolic process; downregulation of phosphate metabolic process; negative regulation of phosphate metabolism
Parent terms: is a negative regulation of metabolic process
Regulates: negatively regulates phosphate-containing compound metabolic process
Child terms with annotated genes: negative regulation of phosphorylation (4)
